# striatal medium spiny neuron differentiation

Organism: Macaca mulatta
Source: Gene Ontology annotations
Aspect: biological process
Evidence codes: IEA electronic annotation

The process in which a relatively unspecialized cell acquires specialized features of a medium spiny neuron residing in the striatum.

Genes annotated directly (2):
- INHBA (inhibin subunit beta A): involved in, IEA
- SHANK3 (SH3 and multiple ankyrin repeat domains 3): involved in, IEA

Identifier: GO:0021773
Synonyms: medium-sized spiny neuron differentiation; striatal MSN differentiation
Parent terms: is a forebrain neuron differentiation; is a GABAergic neuron differentiation; part of striatum development
